# histone H4K12 acetyltransferase activity

Organism: Candida dubliniensis CD36
Source: Gene Ontology annotations
Aspect: molecular function
Evidence codes: IEA electronic annotation

Catalysis of the reaction: acetyl-CoA + histone H4 L-lysine (position 12) = CoA + histone H4 N6-acetyl-L-lysine (position 12).

Genes annotated directly (1):
- HAT1 (histone acetyltransferase catalytic subunit): enables, IEA

Identifier: GO:0043997
Synonyms: histone acetylase activity (H4-K12 specific); histone acetyltransferase activity (H4-K12 specific); histone H4-K12 acetyltransferase activity; histone lysine N-acetyltransferase activity (H4-K12 specific)
Parent terms: is a histone H4 acetyltransferase activity
